microRNA set: GO0007530 sex determination
Species: Mus musculus
Database: miEAA, miRWalk GO mature

microRNAs (1):
- mmu-miR-124-3p
